Organism: Bos taurus
Source: Gene Ontology annotations
Aspect: biological process
Evidence codes: IEA electronic annotation; ISS sequence or structural similarity

Genes annotated directly (1):
- AFM (afamin): involved in, IEA; ISS

GO term: protein transport within extracellular region
The directed movement of proteins in the extracellular region, by means of some agent such as a transporter or pore.
Identifier: GO:0071693
Parent terms: is a protein transport; is a establishment of protein localization to extracellular region; is a protein localization to extracellular region
